Panel: Bone Marrow Failure
Species: Homo sapiens
Database: PanelApp Australia gene panels (green: diagnostic grade; amber: borderline; red: low evidence)
Description: Bone marrow failure (BMF) refers to the decreased production of one or more major haematopoietic lineages which leads to diminished or absent haematopoietic precursors in the bone marrow and attendant cytopaenias. This panel was developed and is maintained by VCGS. It contains all the genes on the Peter MacCallum Bone Marrow Failure panel, as of 2/3/2020, and includes all the genes associated with telomere disorders (Dysterkeratosis Congenita). It has been updated with the July 2024 International Union of Immunological Societies Inborn Errors of Immunity Committee classifications.
Parent terms: is a Haematological disorders

Genes on the panel (154):
- ABCB7: green, (x-linked; Anemia, sideroblastic, with ataxia, MIM# 301310) PMID:10196363
- ACD: green, (both monoallelic and biallelic; telomere syndrome MONDO:0100137; dyskeratosis congenita, autosomal dominant 6 MONDO:0014690) PMID:27807141 PMID:31515401
- ACTB: green, (monoallelic; Thrombocytopenia 8, with dysmorphic features and developmental delay, MIM# 620475)
- ADA2: green, (both monoallelic and biallelic; Vasculitis, autoinflammation, immunodeficiency, and haematologic defects syndrome, MIM# 615688) PMID:24552284 PMID:24552285
- ADH5 (alcohol dehydrogenase 5 (class III), chi polypeptide): green, (biallelic; AMED syndrome, digenic, MIM# 619151; Aplastic anaemia) PMID:33147438
- AK2: green, (biallelic; Reticular dysgenesis, MIM# 267500; MONDO:0009973) PMID:19043416 PMID:19043417
- ALAS2: green, (x-linked; Anemia, sideroblastic, 1, MIM# 300751) PMID:10029606
- ANKRD26 (ankyrin repeat domain 26): green, (monoallelic; Thrombocytopaenia 2, MIM# 188000) PMID:21211618
- BRCA1: green, (biallelic; Fanconi anemia, complementation group S, MIM#	617883) PMID:23269703 PMID:29133208
- BRCA2: green, (biallelic; Fanconi anaemia, complementation group D1, MIM# 605724)
- BRIP1 (BRCA1 interacting DNA helicase 1): green, (biallelic; Fanconi anaemia, complementation group J, MIM# 609054) PMID:27107905
- CDAN1: green, (biallelic; Dyserythropoietic anemia, congenital, type Ia, 224120) PMID:32518175
- CDIN1: green, (biallelic; Dyserythropoietic anemia, congenital, type Ib, MIM#	615631) PMID:23716552 PMID:32293259
- CLPB: green, (both monoallelic and biallelic (but biallelic mutations cause a more severe disease form); 3-methylglutaconic aciduria, type VII, with cataracts, neurologic involvement and neutropaenia, MIM# 616271; 3-methylglutaconic aciduria, type VIIB, autosomal r)
- CSF3R (colony stimulating factor 3 receptor): green, (biallelic; Neutropaenia, severe congenital, 7, autosomal recessive, MIM#	617014) PMID:24753537 PMID:26324699
- CTC1 (CST telomere replication complex component 1): green, (biallelic; Cerebroretinal microangiopathy with calcifications and cysts, MIM# 612199) PMID:22267198 PMID:22387016
- CXCR4: amber, (monoallelic; WHIM syndrome, MIM# 193670) PMID:12692554
- DCLRE1B: green, (biallelic; Dyskeratosis congenita, autosomal recessive 8, MIM# 620133) PMID:10699141 PMID:20479256
- DDX41: green, (monoallelic; {Myeloproliferative/lymphoproliferative neoplasms, familial (multiple types), susceptibility to} MIM#	616871)
- DKC1: green, (x-linked; Dyskeratosis congenita, X-linked 305000; Hoyeraal-Hreidarsson Syndrome) PMID:31269755 PMID:26951492
- DNAJC21: green, (biallelic; Bone marrow failure syndrome 3, MIM#	617052) PMID:29700810 PMID:28062395
- DNASE2: green, (biallelic; Autoinflammatory-pancytopenia syndrome, MIM#619858)
- DUT: green, (biallelic; Bone marrow failure and diabetes mellitus syndrome (MIM#620044)) PMID:28073829 PMID:35611808
- EFL1: green, (biallelic; Shwachman-Diamond syndrome 2, MIM# 617941) PMID:28331068 PMID:31151987
- ELANE: green, (monoallelic; Neutropaenia, severe congenital 1, autosomal dominant, MIM# 202700) PMID:19036076 PMID:3124897
- ERCC4 (ERCC excision repair 4, endonuclease catalytic subunit): green, (biallelic; Fanconi anemia, complementation group Q, MIM# 615272) PMID:23623386
- ERCC6L2: green, (biallelic; Bone marrow failure syndrome 2, MIM#	615715) PMID:24507776 PMID:27185855
- ERG: green, (monoallelic; Myelodysplasia syndrome, MONDO:0018881, ERG-related) PMID:38991192
- ETV6: green, (monoallelic; Thrombocytopenia 5, MIM#	616216) PMID:25581430 PMID:25807284
- FAAP100: green, (biallelic; Fanconi anemia, complementation group X, MIM# 621258) PMID:40244696 PMID:40232843
- FANCA: green, (biallelic; Fanconi anaemia, complementation group A, MIM# 227650; MONDO:0009215) PMID:10094191
- FANCB (FA complementation group B): green, (x-linked; Fanconi anaemia, complementation group B, MIM# 300514) PMID:15502827
- FANCC: green, (biallelic; Fanconi anemia, complementation group C, MIM# 227645; MONDO:0009213) PMID:31044565 PMID:30792206
- FANCD2: green, (biallelic; Fanconi anaemia, complementation group D2, MIM# 227646; MONDO:0009214) PMID:17436244
- FANCE: green, (biallelic; Fanconi anaemia, complementation group E, MIM# 600901; MONDO:0010953) PMID:11001585 PMID:31586946
- FANCF: green, (biallelic; Fanconi anaemia, complementation group F 603467; MONDO:0011325) PMID:10615118 PMID:31288759
- FANCG: green, (biallelic; Fanconi anaemia, complementation group G, MIM# 614082; MONDO:0013565) PMID:9806548 PMID:12552564
- FANCI: green, (biallelic; Fanconi anemia, complementation group I, MIM# 609053; MONDO:0012186) PMID:17452773
- FANCL: green, (biallelic; Fanconi anemia, complementation group L, MIM# 614083; MONDO:0013566) PMID:19405097 PMID:25754594
- FANCM: red, (biallelic; Fanconi anaemia) PMID:28837162
- FECH: red, (biallelic; Protoporphyria, erythropoietic, 1, MIM# 177000)
- FLT3LG: amber, (biallelic; Immunodeficiency 125, MIM# 620926) PMID:38701783
- G6PC3: green, (biallelic; Neutropaenia, severe congenital 4, autosomal recessive, MIM# 612541; MONDO:0012930) PMID:19118303 PMID:20799326
- GALE: green, (biallelic; Thrombocytopenia 12, syndromic, MIM#620776) PMID:30247636 PMID:34159722
- GATA1: green, (x-linked; Thrombocytopaenia, X-linked, with or without dyserythropoietic anaemia, MIM# 300367)
- GATA2: green, (monoallelic; GATA2 deficiency with susceptibility to MDS/AML MONDO:0042982) PMID:21670465 PMID:21242295
- GFI1: green, (monoallelic; Neutropaenia, severe congenital 2, autosomal dominant, MIM# 613107) PMID:12778173 PMID:20560965
- GIMAP5: green, (biallelic; Portal hypertension, noncirrhotic, 2, MIM# 619463) PMID:33956074
- GLRX5: green, (biallelic; Anaemia, sideroblastic, 3, pyridoxine-refractory, MIM# 616860) PMID:17485548 PMID:25342667
- HAX1: green, (biallelic; Neutropaenia, severe congenital 3, autosomal recessive, MIM# 610738; Kostmann syndrome MONDO:0012548) PMID:17187068 PMID:18611981
- HEATR3: green, (biallelic; Diamond-Blackfan anaemia 21, MIM# 620072)
- HOXA11: amber, (monoallelic; Radioulnar synostosis with amegakaryocytic thrombocytopenia 1, MIM# 605432) PMID:11101832 PMID:16765069
- JAGN1: green, (biallelic; Neutropenia, severe congenital, 6, autosomal recessive, MIM#	616022) PMID:25129144
- KIF23: amber, (monoallelic; Anaemia, congenital dyserythropoietic, type IIIA 105600) PMID:23570799 PMID:33159567
- KLF1: green, (both monoallelic and biallelic; Dyserythropoietic anaemia, congenital, type IVa, MIM# 613673; MONDO:0013355) PMID:21055716 PMID:33339573
- LCP1 (lymphocyte cytosolic protein 1): green, (monoallelic; Combined immunodeficiency, MONDO:0015131, LCP1-related) PMID:38710235 PMID:40510848
- LIG4: green, (biallelic; LIG4 syndrome, MIM# 606593; DNA ligase IV deficiency, MONDO:0011686) PMID:11779494 PMID:16088910
- MAD2L2: red, (biallelic; Fanconi anemia, complementation group V, MIM#	617243) PMID:27500492
- MASTL: amber, (unknown)
- MBD4: green, (biallelic; Tumor predisposition syndrome 2 - MIM#619975; Adenomatous colorectal polyposis, myelodysplastic syndrome, acute myeloid leukemia, and uveal melanoma)
- MDM4: green, (monoallelic; bone marrow failure syndrome 6, MONDO:0030015) PMID:32300648 PMID:33104793
- MECOM: green, (monoallelic; Radioulnar synostosis with amegakaryocytic thrombocytopenia 2, MIM#616738; Bone marrow failure without radioulnar synostosis (RUS)) PMID:26581901 PMID:29519864
- MPIG6B: green, (biallelic; Thrombocytopenia, anemia, and myelofibrosis, MIM# 617441)
- MPL: green, (both monoallelic and biallelic; Myelofibrosis with myeloid metaplasia, somatic, MIM#254450; Thrombocythemia 2, MIM#601977, AD, SMu) PMID:28955303 PMID:26423830
- MYB: amber, (monoallelic; combined immunodeficiency, MONDO:0015131) PMID:20130238 PMID:27577878
- MYH9: green, (monoallelic; Macrothrombocytopenia and granulocyte inclusions with or without nephritis or sensorineural hearing loss, MIM# 155100) PMID:10973259 PMID:10973260
- MYSM1: green, (biallelic; Bone marrow failure syndrome 4, MIM#618116) PMID:24288411 PMID:28115216
- NAF1: green, (monoallelic; Pulmonary fibrosis and/or bone marrow failure syndrome, telomere-related, 7, MIM# 620365) PMID:27510903
- NBEAL2: green, (biallelic; Gray platelet syndrome, MIM# 139090) PMID:21765412 PMID:21765411
- NBN: green, (biallelic; Nijmegen breakage syndrome, MIM#251260; Aplastic anemia, MIM#609135)
- NFE2: amber, (biallelic; thrombocytopenia MONDO:0002049, NFE2-related) PMID:31951293
- NHP2: green, (biallelic; Dyskeratosis congenita, autosomal recessive 2, MIM# 613987) PMID:18523010 PMID:31985013
- NOP10: amber, (both monoallelic and biallelic; Dyskeratosis congenita, autosomal recessive 1, MIM#224230; Pulmonary fibrosis and/or bone marrow failure syndrome, telomere-related, 9, MIM# 620400) PMID:17507419 PMID:32139460
- NPM1: green, (monoallelic; radial ray defects; short stature) PMID:31570891
- OSM: green, (biallelic; bone marrow failure syndrome MONDO:0000159) PMID:39847438 PMID:40309776
- PALB2: green, (biallelic; Fanconi anaemia, complementation group N, MIM# 610832)
- PARN: green, (both monoallelic and biallelic; Dyskeratosis congenita, autosomal recessive 6, MIM# 616353; Pulmonary fibrosis and/or bone marrow failure, telomere-related, 4, MIM# 616371) PMID:25893599 PMID:26342108
- POLA2: green, (biallelic; Telomere biology syndrome MONDO:0100137) PMID:39616267
- POLE: red, (biallelic; MONDO:0002254 syndromic disease)
- POT1: green, (monoallelic; Telomere syndrome, MONDO:0100137, POT1-related) PMID:33119245
- PSTPIP1 (proline-serine-threonine phosphatase interacting protein 1): green, (monoallelic; Pyogenic sterile arthritis, pyoderma gangrenosum, and acne, MIM# 604416; Autoinflammatory syndrome with cytopenia, hyperzincemia, and hypercalprotectinemia, MIM)
- PTPN13: amber, (biallelic; bone marrow failure syndrome MONDO#0000159, PTPN13-related) PMID:35643866
- PUS1: green, (biallelic; Myopathy, lactic acidosis, and sideroblastic anemia 1, MIM# 600462) PMID:25227147 PMID:17056637
- RAD51 (RAD51 recombinase): red, (monoallelic; Fanconi anemia complementation group R MONDO:0014986) PMID:26253028 PMID:26681308
- RAD51C: amber, (biallelic; Fanconi anemia, complementation group O, MIM# 613390) PMID:20400963 PMID:29278735
- RAP1B: amber, (monoallelic; Thrombocytopenia 1 with multiple congenital anomalies and dysmorphic facies, MIM# 620654) PMID:35451551 PMID:32627184
- RBM8A: green, (biallelic; Thrombocytopenia-absent radius syndrome, MIM# 274000)
- RBSN: red, (biallelic; Myelofibrosis, congenital, with anemia, neutropenia, developmental delay, and ocular abnormalities, MIM#	620939) PMID:29784638
- RFWD3: amber, (biallelic; Fanconi anemia, complementation group W, MIM#	617784) PMID:28691929 PMID:38058754
- RMRP (RNA component of mitochondrial RNA processing endoribonuclease): green, (biallelic; Cartilage-hair hypoplasia, MIM# 250250)
- RPA1: green, (monoallelic; Pulmonary fibrosis and/or bone marrow failure, telomere-related, 6, MIM# 619767; Bone marrow failure) PMID:34767620
- RPA2: red, (both monoallelic and biallelic; Telomere syndrome, MONDO:0100137, RPA2-related) PMID:41703052 PMID:39231615
- RPL11: green, (monoallelic; Diamond-Blackfan anemia 7, MIM# 612562; MONDO:0012938) PMID:19061985
- RPL15: green, (monoallelic; Diamond-Blackfan anemia 12, MIM#	615550) PMID:23812780 PMID:29599205
- RPL17: green, (monoallelic; Diamond-Blackfan anaemia 22, MIM# 621262) PMID:39088281
- RPL18: amber, (monoallelic; Diamond-Blackfan anemia 18, MIM# 618310) PMID:32075953
- RPL26 (ribosomal protein L26): green, (monoallelic; Diamond-Blackfan anemia 11, MIM#	614900) PMID:22431104 PMID:39268718
- RPL27: amber, (monoallelic; Diamond-Blackfan anaemia 16, MIM# 617408) PMID:25424902 PMID:38988374
- RPL31 (ribosomal protein L31): amber, (monoallelic; Diamond Blackfan anaemia) PMID:25042156 PMID:25424902
- RPL35: red, (monoallelic; Diamond-Blackfan anemia 19, MIM# 618312)
- RPL35A: green, (monoallelic; Diamond-Blackfan anemia 5, MIM# 612528; MONDO:0012925) PMID:18535205 PMID:32241839
- RPL5: green, (monoallelic; Diamond-Blackfan anaemia 6, MIM# 612561; MONDO:0012937) PMID:19061985
- RPL8: amber, (monoallelic; Diamond-Blackfan anemia MONDO:0015253)
- RPL9: amber, (monoallelic; Diamond Blackfan anaemia) PMID:29114930 PMID:20116044
- RPS10: green, (monoallelic; Diamond-Blackfan anaemia 9, MIM# 613308) PMID:20116044 PMID:23718193
- RPS15A: red, (monoallelic; Diamond-Blackfan anemia 20, MIM# 618313)
- RPS17: green, (monoallelic; Diamond-Blackfan anaemia 4, MIM#	612527; MONDO:0012924) PMID:17647292 PMID:19061985
- RPS19: green, (monoallelic; Diamond-Blackfan anemia 1, MIM# 105650; MONDO:0007110) PMID:9988267 PMID:10590074
- RPS20 (ribosomal protein S20): amber, (monoallelic; Diamond Blackfan anaemia) PMID:32790018
- RPS24: green, (monoallelic; Diamond-blackfan anemia 3, MIM# 610629; MONDO:0012529) PMID:17186470 PMID:23812780
- RPS26: green, (monoallelic; Diamond-Blackfan anemia 10, MIM# 613309; MONDO:0013217) PMID:20116044 PMID:23812780
- RPS27: red, (monoallelic; Diamond-Blackfan anemia 17, MIM# 617409) PMID:25424902
- RPS28: green, (monoallelic; Diamond Blackfan anaemia 15 with mandibulofacial dysostosis, MIM# 606164) PMID:40135709
- RPS29 (ribosomal protein S29): amber, (monoallelic; Diamond-Blackfan anemia 13, MIM# 615909) PMID:24829207
- RPS7: green, (monoallelic; Diamond-Blackfan anemia 8, MIM# 612563; MONDO:0012939) PMID:19061985 PMID:23718193
- RTEL1: green, (both monoallelic and biallelic; Dyskeratosis congenita, MIM# 615190; Pulmonary fibrosis and/or bone marrow failure, telomere-related, 3, MIM# 616373) PMID:23453664 PMID:23329068
- RUNX1 (RUNX family transcription factor 1): green, (monoallelic; Platelet disorder, familial, with associated myeloid malignancy, MIM# 601399) PMID:10508512 PMID:11830488
- SAMD9 (sterile alpha motif domain containing 9): green, (monoallelic; MIRAGE syndrome, MIM#617053) PMID:27182967
- SAMD9L: green, (monoallelic; Ataxia-pancytopenia syndrome, MIM#	159550) PMID:27259050 PMID:30923096
- SBDS (SBDS ribosome maturation factor): green, (biallelic; Shwachman-Diamond syndrome, MIM# 260400)
- SEC23B: green, (biallelic; Dyserythropoietic anemia, congenital, type II , MIM#224100) PMID:19561605 PMID:19621418
- SEPTIN6 (septin 6): amber, (x-linked; Inborn error of immunity, MONDO:0003778, SEPTIN6-related) PMID:42088107 PMID:34677878
- SH2B3: green, (both monoallelic and biallelic; Predisposition to haematological malignancies; Myeloproliferation and multi-organ autoimmunity) PMID:37206266 PMID:23908464
- SLC19A2: green, (biallelic; Thiamine-responsive megaloblastic anemia syndrome, MIM# 249270) PMID:10391221 PMID:10978358
- SLC25A38: green, (biallelic; Anemia, sideroblastic, 2, pyridoxine-refractory, MIM# 205950) PMID:19412178
- SLC30A7: red, (biallelic; Ziegler-Huang syndrome, MIM# 620501) PMID:36821639
- SLC37A4: green, (biallelic; Glycogen storage disease Ib, MIM# 232220) PMID:31788408 PMID:31536830
- SLX4: green, (biallelic; Fanconi anemia, complementation group P, MIM# 613951) PMID:21240275 PMID:21240277
- SMARCAL1: green, (biallelic; Schimke immunoosseous dysplasia, MIM# 242900) PMID:11799392 PMID:17089404
- SRP19 (signal recognition particle 19): amber, (biallelic; Neutropenia, MONDO:0001475, SRP19-related)
- SRP54: green, (monoallelic; Syndromic neutropenia with Shwachman-Diamond-like features) PMID:28972538
- SRP72: amber, (monoallelic; Bone marrow failure syndrome 1, MIM# 614675) PMID:22541560 PMID:31254415
- SRPRA: amber, (monoallelic; Schwachman-Diamond syndrome MONDO:0009833, SRPA-related)
- STN1: green, (biallelic; Cerebroretinal microangiopathy with calcification and cysts 2, MIM#617341) PMID:27432940 PMID:32627942
- TAFAZZIN (tafazzin, phospholipid-lysophospholipid transacylase): green, (x-linked; Barth syndrome, MIM# 302060)
- TBXAS1: green, (biallelic; Ghosal hematodiaphyseal syndrome, MIM#231095)
- TCN2: green, (biallelic; Transcobalamin II deficiency, MIM#275350)
- TERC: green, (monoallelic; Dyskeratosis congenita, autosomal dominant 1, MIM# 127550; Pulmonary fibrosis and/or bone marrow failure syndrome, telomere-related, 2, MIM# 614743)
- TERT (telomerase reverse transcriptase): green, (both monoallelic and biallelic; Dyskeratosis congenita, MIM# 613989; Pulmonary fibrosis and/or bone marrow failure, telomere-related, 1, MIM# 614742) PMID:16247010 PMID:15814878
- THPO: green, (biallelic; Amegakaryocytic thrombocytopenia, congenital, 2, MIM# 620481) PMID:24085763 PMID:28559357
- THRA: amber, (monoallelic; Hypothyroidism, congenital, nongoitrous, 6, MIM# 614450)
- TINF2: green, (monoallelic; Dyskeratosis congenita, autosomal dominant 3, MIM# 613990; Revesz syndrome, MIM# 268130) PMID:18669893 PMID:21199492
- TLR8: green, (x-linked; Immunodeficiency 98 with autoinflammation, X-linked, MIM# 301078) PMID:33512449
- TP53: amber, (monoallelic; Bone marrow failure syndrome 5, MIM#	618165) PMID:30146126 PMID:24013501
- TSR2: red, (x-linked; Diamond-Blackfan anemia 14 with mandibulofacial dysostosis, MIM# 300946) PMID:24942156
- TYMS (thymidylate synthetase): amber, (monoallelic; Dyskeratosis congenita, digenic, MIM#620040) PMID:35931051
- UBE2T: green, (biallelic; Fanconi anemia, complementation group T, MIM#	616435) PMID:26046368
- USB1: green, (biallelic; Poikiloderma with neutropaenia, MIM# 604173; MONDO:0011405) PMID:20004881 PMID:20503306
- VPS45: green, (biallelic; Neutropenia, severe congenital, 5, autosomal recessive, MIM#615285) PMID:23599270 PMID:23738510
- WAS: green, (x-linked; Wiskott-Aldrich syndrome, MIM# 301000; Thrombocytopenia, X-linked, MIM# 313900)
- WIPF1: green, (biallelic; Wiskott-Aldrich syndrome 2, MIM#	614493) PMID:27742395 PMID:11869681
- WRAP53: green, (biallelic; Dyskeratosis congenita, autosomal recessive 3, MIM# 613988) PMID:21205863 PMID:32303682
- XRCC2: green, (biallelic; Fanconi anaemia, complementation group U, MIM# 617247) PMID:27208205 PMID:22232082
- ZCCHC8: green, (monoallelic; Pulmonary fibrosis and/or bone marrow failure, telomere-related MONDO:0000148) PMID:31488579 PMID:38375433
